# sequestering of calcium ion

Organism: Mus musculus
Source: miEAA, miRPathDB GO Biological process mature

microRNAs (2):
mmu-miR-211-5p, mmu-miR-16-5p
